# telomere tethering at nuclear periphery

Organism: Aspergillus nidulans FGSC A4
Source: Gene Ontology annotations
Aspect: biological process
Evidence codes: IBA biological aspect of ancestor

The process in which a telomere is maintained in a specific location at the nuclear periphery.

Genes annotated directly (2):
- ANIA_01238 (protein nup120): involved in, IBA
- ANIA_05627 (protein sonB): involved in, IBA

Further genes annotated to more specific terms (1):
- ANIA_00162 (KilA-N domain-containing protein)

Identifier: GO:0034398
Parent terms: is a telomere localization
Child terms with annotated genes: mitotic telomere tethering at nuclear periphery (1); meiotic telomere tethering at nuclear periphery (1)
